NPAS1 (neuronal PAS domain protein 1)
Homo sapiens, ChEA3 tissue library, lung

Content: genes co-expressed with the factor in samples of this tissue

Co-expressed genes (300):
ASPHD1, KISS1, NKX6-1, AKT1S1, CLPTM1, MRPL12, POPDC3, MYPOP, FASTK, NCDN, AP1S1, RP11-80H5.5, MARCHF4, SHC1, ZNF777, EXTL1, SRM, HSF1, ZNF282, MLF2, MCAT, SOX12, SCAF1, TM6SF2, PHF23,
TSLIG3A, YKT6, CPLANE2, FAM131C, TRMT61A, HROB, USP5, UBALD1, PTDSS2, MARS1, GARS1, MYPN, ISOC2, CLTA, SLC4A2, CTU2, SNRPA, SND1, HM13, ZNF865, CCDC106, PRPS1, KLF16, ENTREP3, GJD3,
REXO4, REEP4, ISL2, BCL2L12, RP11-989E6.13, TRNP1, HSPBP1, TWNK, LDOC1, CCDC71, KCTD17, KDELR1, MGAT4B, CCDC137, KLC2, FZD2, CCDC86, PEMT, NMT1, DRAP1, GPC1, MLST8, MTX1, VARS1, EPOP,
CHPF2, TARBP2, C11orf24, MRM1, PFDN6, EIPR1, CDR2L, RRP9, EIF5A, ERCC2, PTGES2, AP2A1, SIGMAR1, RUSC2, RANGAP1, SLC1A5, CHPF, NPM3, C1orf122, RRS1, CERS1, FOXL2, NAT9, ELAC2, CTPS1,
ZNF837, NTN3, VPS37D, MYBBP1A, RPTOR, PYCR3, AC068134.10, E2F7, LONP1, PFN2, PRMT1, QSOX2, DHX37, BYSL, B4GALNT1, PFN1, FMN2, SMYD5, ALDH4A1, NOB1, PTMS, UCHL1, NOC2L, DNAJC11, CLUH,
ABCF2, KAZALD1, GPS1, ABCF1, HNRNPA1P45, POP1, ANKRD52, COPRS, RAB35, TPM2, RBM42, CERCAM, RP11-366M4.17, IPO4, FSCN1, SCYL1, HSPD1P16, SIX5, SH2D5, FOXD1, ZMYND19, PPP5C, U2AF2, G6PC3, MAN1B1,
UBE2S, GRWD1, SLC27A4, CIZ1, ATP6V1E2, HMGN2P21, AJM1, RP11-52B19.1, TFG, STRAP, IGF2BP1, SLC38A12, RP11-290D2.5, RP11-388M20.7, GLI4, IKBIP, TRAP1, NGF, FANCB, ARMC6, KRT18P28, IQSEC2, CPNE7, RGS20, PLPPR2,
ATAD3A, ZNF628, HGS, PFKP, NAT14, RUVBL1, UBE2V2P1, UFSP1, TAF6, ZNF653, HNRNPAB, NUDT11, TRIM32, ADCK5, MFAP1P1, VAX2, PYCR1, LOXL2, TBL3, DBNDD1, SLC25A51P2, CBX8, TMEM214, SIRT6, NOC4L,
SF3A2, COPS7A, GAPDH, NOP2, PEX14, TMEM250, FBL, ADISSP, GSK3A, SPATA2, FKBP10, GSS, ZNF668, ERI3, RHBDD3, SUPT5H, DOLK, PLEKHN1, PCGF2, RRP1, TSSK5P, DNAAF5, VCP, BAX, RPL35,
UBFD1, SLC6A9, FAM86HP, C8orf82, GATA4, SNX8, DOHH, MMP17, PIK3R2, TRAF7, TPD52L2, CPTP, RNF121, UTP14A, PDF, ZCCHC3, TSPAN17, PVR, SAE1, RCC1L, RP11-328C8.2, CHAC1, HGH1, RPUSD1, NXF4,
LASP1, NPDC1, RPS3AP30, C1QBP, SLC5A6, KIF7, LSM6P2, AHCY, NLE1, MRPL24, ARFGAP1, MEIS3, LRRC59, CGREF1, ABTB2, TNFRSF10D, PELP1, GIPC1, ENDOG, POLRMT, GBX2, SLC45A1, CCT4, TMEM184B, DHX34,
TLE1, WNT7B, SLC25A22, DDX54, DAP, PPME1, PKMYT1, RPL7AP3, NME4, SDF4, NDOR1, PSMD1, ALYREF, RAB5C, NLGN2, ETV4, CDK5, ZFTRAF1, ELK1, ATXN7L2, ERF, RNF224, DPP3, ZFPM1, CARM1
